Organism: Macaca mulatta
Source: Gene Ontology annotations
Aspect: biological process
Evidence codes: IEA electronic annotation

Genes annotated directly (1):
- ATP2B4 (ATPase plasma membrane Ca2+ transporting 4): involved in, IEA

GO term: negative regulation of citrulline biosynthetic process
Any process that stops, prevents or reduces the frequency, rate or extent of citrulline biosynthetic process.
Identifier: GO:1903249
Synonyms: down regulation of citrulline anabolism; down regulation of citrulline biosynthesis; down regulation of citrulline biosynthetic process; down regulation of citrulline formation; down regulation of citrulline synthesis; down-regulation of citrulline anabolism
Parent terms: is a negative regulation of small molecule metabolic process; is a regulation of citrulline biosynthetic process; is a negative regulation of amino acid biosynthetic process
Regulates: negatively regulates L-citrulline biosynthetic process
